Organism: Homo sapiens
Source: Probes & Drugs

Targets (4):
- HTT (huntingtin): biochemical pActivity 4.45
- LMNA (lamin A/C): biochemical pActivity 5.05
- RORC (RAR related orphan receptor C): biochemical pActivity 4.65
- UBE2N (ubiquitin conjugating enzyme E2 N): biochemical pActivity 4.97

Compound: PD120599
